# actin filament branching

Organism: Macaca mulatta
Source: Gene Ontology annotations
Aspect: biological process
Evidence codes: IEA electronic annotation

The formation of daughter actin filament branches at an angle on the sides of preexisting mother filaments.

Genes annotated directly (1):
- CORO1B (coronin 1B): involved in, IEA

Identifier: GO:0090135
Parent terms: is a actin filament organization
